Organism: Homo sapiens
Source: Enrichr library Rare Diseases GeneRIF ARCHS4 Predictions
Set type: genes associated with a disease
Resource: https://www.ncbi.nlm.nih.gov/gene/about-generif

Genes (200):
ACOD1, ACSL1, ACTR3, ADGRE1, ADGRE2, ADORA2A, ADPRH, AMPD3, ANO6, ANTXR2, AOAH, AP5B1, AQP9, ARAP1, ARHGAP31, ARHGEF2, ATP13A3, B4GALT5, BACH1, BCL3, C5AR1, CASP5, CCL3L3, CCR1, CCR5,
CCRL2, CD274, CD4, CD40, CD68, CEBPB, CHST11, CHST15, CLEC4E, CREG1, CSRNP1, CTSA, CTSS, CTSZ, CXCL2, CXCL3, CXCL8, CYBB, DDX60L, DENND5A, DHX58, DRAM1, DSE, EHBP1L1, EHD1,
ELF4, ELL, EMILIN2, FCER1G, FCGRT, FERMT3, FFAR3, FOSL2, FURIN, GBP2, GK, GNAI2, GNS, GPR132, GPR84, GRAMD1A, GRN, HCAR2, HCK, HELZ2, ICAM1, IER3, IFIH1, IFNGR2, IGF2R,
IL10RA, IL13RA1, IL17RA, IL1B, IL1RN, IL27, IL6R, INSIG1, IRAK2, ITGAX, LACTB, LAMP1, LCP2, LILRB1, LILRB2, LILRB3, LILRB4, LIMS1, LIPN, LITAF, LRP10, LYN, MAN2B1, MAP2K3, MAPKAPK2,
MCL1, METRNL, MGAT1, MMP19, MOB3C, MPEG1, MPP1, MSC, MSN, MX2, MYO9B, N4BP1, NAMPT, NCF2, NCOA4, NFKB1, NFKB2, NFKBIZ, NINJ1, NIPAL4, NOD2, NPL, OASL, OGFRL1, OSCAR,
PARP14, PELI1, PFKFB3, PICALM, PIK3AP1, PIK3R5, PILRA, PIM3, PLAUR, PLEK, PLEKHO1, PLEKHO2, PPP1R18, PRKCD, PSAP, PSTPIP2, PTGS2, PTPN1, PTPRE, PTPRJ, RELB, RIPK1, RNF19B, SBNO2, SERPINB2,
SERPINB8, SH2B3, SIGLEC1, SIGLEC9, SIRPA, SLAMF7, SLC15A3, SLC2A6, SLC43A2, SLC6A6, SNX9, SOCS3, SOD2, SPHK1, SPSB1, SQOR, SRC, STAT5A, STK40, STX11, STXBP2, SUSD6, TAP1, TBXAS1, TGFB1,
TGOLN2, THEMIS2, TICAM1, TLN1, TLR2, TLR4, TLR8, TMBIM1, TMEM127, TMEM140, TNF, TNFAIP2, TNFRSF1B, TNIP1, TOM1, TPP1, TRAF1, TREM1, TREML3P, TREML4, TRIM25, USP12, VASP, ZC3H12A, ZNFX1

Set: Acanthamoeba infection
